Kinase: MARK2 (microtubule affinity regulating kinase 2)
Organism: Homo sapiens
Source: KEA3, HIPPIE library
Content: binding partners from HIPPIE

Interacting proteins (113):
- AKT1 (AKT serine/threonine kinase 1)
- AKT2 (AKT serine/threonine kinase 2)
- AP2M1 (adaptor related protein complex 2 subunit mu 1)
- APC (APC regulator of Wnt signaling pathway)
- ARHGEF2 (Rho/Rac guanine nucleotide exchange factor 2)
- AURKB (aurora kinase B)
- BAIAP2 (BAR/IMD domain containing adaptor protein 2)
- BRD8 (bromodomain containing 8)
- CAMK1 (calcium/calmodulin dependent protein kinase I)
- CAMSAP2 (calmodulin regulated spectrin associated protein family member 2)
- CAPZA1 (capping actin protein of muscle Z-line subunit alpha 1)
- CAPZA2 (capping actin protein of muscle Z-line subunit alpha 2)
- CAPZB (capping actin protein of muscle Z-line subunit beta)
- CASK (calcium/calmodulin dependent serine protein kinase)
- CAV3 (caveolin 3)
- CBY1 (chibby 1, beta catenin antagonist)
- CCDC8 (coiled-coil domain containing 8 subunit of 3M complex)
- CCDC82 (coiled-coil domain containing 82)
- CDC5L (cell division cycle 5 like)
- CDH1 (cadherin 1)
- CDH19 (cadherin 19)
- CDK15 (cyclin dependent kinase 15)
- CDKN1A (cyclin dependent kinase inhibitor 1A)
- CEP57 (centrosomal protein 57)
- CEP85L (centrosomal protein 85L)
- CEP89 (centrosomal protein 89)
- CERT1 (ceramide transporter 1)
- CLASP1 (cytoplasmic linker associated protein 1)
- CLASP2 (cytoplasmic linker associated protein 2)
- DCTN1 (dynactin subunit 1)
- DLG5 (discs large MAGUK scaffold protein 5)
- DMD (dystrophin)
- DTNA (dystrobrevin alpha)
- DVL3 (dishevelled segment polarity protein 3)
- ESR1 (estrogen receptor 1)
- ESR2 (estrogen receptor 2)
- FBXL16 (F-box and leucine rich repeat protein 16)
- FBXO7 (F-box protein 7)
- FRYL (FRY like transcription coactivator)
- FUCA1 (alpha-L-fucosidase 1)
- GAB1 (GRB2 associated binding protein 1)
- GAB2 (GRB2 associated binding protein 2)
- GPRASP1 (G protein-coupled receptor associated sorting protein 1)
- GSK3A (glycogen synthase kinase 3 alpha)
- GSK3B (glycogen synthase kinase 3 beta)
- HDAC4 (histone deacetylase 4)
- HDAC7 (histone deacetylase 7)
- HERC2 (HECT and RLD domain containing E3 ubiquitin protein ligase 2)
- HNRNPA1 (heterogeneous nuclear ribonucleoprotein A1)
- KIF13B (kinesin family member 13B)
- KIF5B (kinesin family member 5B)
- KIFAP3 (kinesin associated protein 3)
- LAMP1 (lysosome associated membrane protein 1)
- LDHD (lactate dehydrogenase D)
- MAP3K3 (mitogen-activated protein kinase kinase kinase 3)
- MAPT (microtubule associated protein tau)
- MARK1 (microtubule affinity regulating kinase 1)
- MARK2 (microtubule affinity regulating kinase 2)
- MARK3 (microtubule affinity regulating kinase 3)
- MARK4 (microtubule affinity regulating kinase 4)
- MKI67 (marker of proliferation Ki-67)
- MTCL1 (microtubule crosslinking factor 1)
- MTCL2 (microtubule crosslinking factor 2)
- NAP1L5 (nucleosome assembly protein 1 like 5)
- NEDD4 (NEDD4 E3 ubiquitin protein ligase)
- NEDD4L (NEDD4 like E3 ubiquitin protein ligase)
- NRROS (negative regulator of reactive oxygen species)
- NTRK1 (neurotrophic receptor tyrosine kinase 1)
- NUAK2 (NUAK family kinase 2)
- NUP42 (nucleoporin 42)
- PARD3 (par-3 family cell polarity regulator)
- PARD3B (par-3 family cell polarity regulator beta)
- PARD6A (par-6 family cell polarity regulator alpha)
- PARD6G (par-6 family cell polarity regulator gamma)
- PDCD7 (programmed cell death 7)
- PHLPP1 (PH domain and leucine rich repeat protein phosphatase 1)
- PINK1 (PTEN induced kinase 1)
- PKD1 (polycystin 1, transient receptor potential channel interacting)
- PKM (pyruvate kinase M1/2)
- PMPCA (peptidase, mitochondrial processing subunit alpha)
- PPP2R1A (protein phosphatase 2 scaffold subunit Aalpha)
- PPP2R5E (protein phosphatase 2 regulatory subunit B'epsilon)
- PRDX3 (peroxiredoxin 3)
- PRKAA1 (protein kinase AMP-activated catalytic subunit alpha 1)
- PRKCE (protein kinase C epsilon)
- PRKCI (protein kinase C iota)
- PRKD1 (protein kinase D1)
- PTBP3 (polypyrimidine tract binding protein 3)
- PTPA (protein phosphatase 2 phosphatase activator)
- PTPRD (protein tyrosine phosphatase receptor type D)
- RAB11FIP2 (RAB11 family interacting protein 2)
- RHOA (ras homolog family member A)
- RNF41 (ring finger protein 41)
- RPA2 (replication protein A2)
- RSF1 (remodeling and spacing factor 1)
- SFN (stratifin)
- SINHCAF (SIN3-HDAC complex associated factor)
- SIX2 (SIX homeobox 2)
- SNTB2 (syntrophin beta 2)
- SQSTM1 (sequestosome 1)
- STK11 (serine/threonine kinase 11)
- TAOK1 (TAO kinase 1)
- TMCC2 (transmembrane and coiled-coil domain family 2)
- TMEM17 (transmembrane protein 17)
- USP21 (ubiquitin specific peptidase 21)
- UTP18 (UTP18 small subunit processome component)
- UTRN (utrophin)
- WDR46 (WD repeat domain 46)
- YWHAB (tyrosine 3-monooxygenase/tryptophan 5-monooxygenase activation protein beta)
- YWHAG (tyrosine 3-monooxygenase/tryptophan 5-monooxygenase activation protein gamma)
- YWHAH (tyrosine 3-monooxygenase/tryptophan 5-monooxygenase activation protein eta)
- YWHAQ (tyrosine 3-monooxygenase/tryptophan 5-monooxygenase activation protein theta)
- YWHAZ (tyrosine 3-monooxygenase/tryptophan 5-monooxygenase activation protein zeta)
